# GOBP_NUCLEOSIDE_PHOSPHATE_BIOSYNTHETIC_PROCESS

Organism: Homo sapiens
Source: MSigDB 2026.2.Hs, GO biological process

nucleoside phosphate biosynthetic process

Members (316):
GUCY2C, NPR1, RRM2B, PDHA1, AMPD2, MT-ND3, PGK1, MIMS2, NDUFB5, NDUFS2, ADK, NDUFB10, PAICS, TGFB1, MT-ND4L, SLC22A13, PNP, ASPDH, ACACB, OGDH, NDUFA9, PDHA2, SLC4A7, UCK2, PANK4,
NME1, PDHX, ADCY7, NDUFV1, CMPK1, DNAJC30, PAPSS2, PARP1, DTYMK, UMPS, LDHC, ACSBG1, NPPC, KMO, NDUFS5, ADCY8, NDUFA8, CAD, GNPDA1, NANP, NMNAT1, NDUFB11, MCEE, ADCYAP1R1, GFPT1,
GUCA1ANB-GUCA1A, ADCY9, ACSF3, ATPSCKMT, QPRT, IDO2, MMUT, STAT3, PANK3, SHMT1, NDUFS3, NDUFA12, DGUOK, ACLY, LINC03106, ATP5F1B, UAP1L1, PDP1, PRPS2, NME6, DCK, MAP2K1, COX11, MT-ATP8, NDUFV3,
UXS1, PDPR, ADSS1, DCTD, ADA, NDUFA3, AMPD1, KYNU, NDUFS6, ATP5MC2, ATP6V0C, UPP1, AK3, NMNAT3, NDUFB3, GCDH, COASY, MT-ND2, NDUFV2, EDNRB, DUT, HACD1, NDUFAB1, CTPS2, ELOVL1,
AK4, SLC27A2, MIR675, NDUFS1, CTPS1, IMPDH1, IMPDH2, NDUFA1, DIP2A, AMDHD2, ANTKMT, AK5, AMPD3, PRKN, FASN, ME1, NMRK2, TAFAZZIN, HK1, NDUFA13, GUCY2F, ACSL5, NDUFA10, ATP5PF, ATP5F1E,
GUCY1A1, ACOT7, NPPA, GMPPB, ATP5F1C, ELOVL2, NDUFS8, VCP, NADSYN1, PRPSAP1, NDUFA2, STOML2, NADK, IDH2, MT-ND4, ACMSD, ACSBG2, PGM3, NME9, GARS1, ATP5MK, TK1, PRPSAP2, ADCY3, PID1,
ACAT1, MT-ATP6, NAPRT, ENO1, FCSK, TK2, TMSB4X, ELOVL4, MTHFD1, TREM2, PPT1, NDUFA11, HNF1A, PANK1, SDHB, HTD2, DCAKD, GNPNAT1, RRM2, NDUFA5, NANS, ACSL3, ATP5MGL, KARS1, ADCY2,
ACSL6, UCK1, PAPSS1, NDUFC1, DLD, NDUFB8, ACSS2, UAP1, PRPS1, ATP5F1A, ELOVL7, ACSS1, AK1, GUCY2D, PMM1, ATP5F1D, HSD17B12, NDUFB2, ADCY4, ADSS2, CDA, APRT, SLC35C1, FUOM, ATP5MG,
RFK, PCCA, DLST, PINK1, ADCY10, CDADC1, NAMPT, PRPS1L1, NMRK1, TYMS, NUDT2, UCKL1, PPAT, NPPB, TECR, NTSR1, ALDOA, PPCS, HACD2, RRM1, NME3, PDK4, GFPT2, HAAO, ATP5MJ,
FPGT, ATP5PO, ATP5MF, PPCDC, PDHB, GUCY1A2, NME2, SPHK2, NPR2, NAGK, NME5, GUCA1A, ATP5PB, RD3, SLC25A13, NMNAT2, ADCY6, IL4, GUCY1B1, DHODH, ATP5IF1, IDO1, VPS9D1, PPT2, SDHD,
ACSL1, ADCY1, NDUFB1, UGDH, GART, NDUFS7, GNE, NDUFA7, MT-ND6, ELOVL6, ATP5PD, SDHC, PFAS, GMPS, PDK2, CARTPT, ADSL, ATP5F1EP2, GMPPA, NDUFC2, ELOVL3, ACACA, NDUFA6, NME4, AFMID,
ATP5ME, PDK1, ADCY5, NDUFB9, NDUFS4, PANK2, ATP5MC1, FLAD1, PDK3, CMAS, UPP2, CMPK2, TPK1, ATIC, MT-ND1, ELOVL5, PPARA, AK2, SIRT4, PMM2, ACSL4, CBR4, SDHA, DLAT, NME7,
ATP5MC3, AK9, GFUS, GUK1, GNPDA2, UPRT, MLYCD, HPRT1, NDUFB6, NDUFB4, PRKAG2, GMDS, BCKDK, MT-ND5, NDUFB7, MPI

Exact source: GO:1901293
